Organism: Homo sapiens
Source: GTRD 20.06 (part 3 of 6)
Method: at least one ChIP-seq meta-cluster of the factor in the promoter, -1000 to +100 bp from the transcription start site

Bound genes, continued:
LINC01506, CMIP, ENSG00000272677, AL049597.2, NRP1, ENSG00000257476, ENSG00000259595, OAF, TRAF5, F2, FAHD1, ENSG00000261130, MPP1, PPFIBP1, ENSG00000279605, ZAP70, CDC20-DT, TOMM20L, GPR18, TMEM127, ANKRD13A, GVQW3, ENSG00000276805, SH3RF3, CBR3-AS1,
ENSG00000261604, TPMT, ALG13, LARP1B, ARHGAP10, MLF1-DT, AC011601.1, CLDN7, ENSG00000254554, LIX1L-AS1, TM9SF2, XXYLT1, COA3, ZNF416, RTL8C, SPOUT1, MIRLET7I, IFT56, ENSG00000280326, YPEL4, ERCC6L, CCDC154, ATP13A1, TOR1B, MMACHC,
BOLL, AC114488.3, CAPN1-AS1, FBXO25, EXOC6, SLC22A20P, PIGK, MROH1, DLGAP5, C2CD2, ENSG00000272662, ADAM15, KCTD7, ACLY, C16orf95-DT, CABLES1, CCND1, MCU, PUM1, ENSG00000223475, ENSG00000270316, F10, CD46, SYF2, DNAJC27-AS1,
AC006441.3, BCAT2, ENSG00000267512, NSL1, FERRY3, SERTAD1, HCG25, ENSG00000234816, PSMA2, AL358933.1, TM9SF3, STAG3L4, AL109811.4, DCTN5, COPRS, SLC37A3, SINHCAF, AD000671.3, LINC01635, ABLIM1, DPY19L3, GPR176-DT, USP12, EDEM3, CRPPA-AS1,
ZNF138, IAH1, DDX42, HADHB, RAB2B, RRP1B, SLBP, CA15P1, NELFA, ARB2A, POMGNT1, ENSG00000272172, TONSL, MAGI3, NAF1, RNA5SP493, ENSG00000142539, SLC71A1, DUSP18, CDH24, YIPF4, RUNDC1, PPP2CB, FUZ, ENSG00000235944,
DCAF4, NGFR, LUZP1, IFT38, GPS2, CACFD1, GXYLT2, U62631.1, ARHGAP22, IL21R-AS1, AC073896.4, PTK2B, TMEM121, MICU2, PDXP, STARD3NL, DUSP22, FBXL20, SCAMP1-AS1, TDRD7, MYD88, ENSG00000276141, SRSF12, SYBU, PIERCE2,
ENSG00000248528, KLHL20, AL359091.4, CANX, TOLLIP-DT, SP110, ENSG00000223745, SNORA74D, LOC124901405, ENSG00000280571, SLC6A6, ENSG00000278419, STAT5B, LINC01093, ENSG00000272663, KIAA1191, GALK1, ORMDL2, MAP7-AS1, FTH1, RPS19BP1, SQLE-DT, SH3RF1, ZNF341, UBE2E1,
ENSG00000246334, ENO2, AP001266.1, TRIM8, MRPS7, ALDH6A1, AL353803.5, ANKS1A, PLAUR, DGCR6L, CD70, ASPH, VAT1, FMN1, AC008115.2, MTLN, CCDC51, COX6B1, LOC105371062, NAT14, LIPT2-AS1, KRCC1, LOC105371734, TM7SF2, IFRD2,
NDUFA7, VAV2, CPNE1, ABHD17C, NINL, TMA16, ENSG00000244300, KCTD5, CD44, TSTD2, RARS2, DLGAP1-AS6, CIRSR, ACTR6, ERICH5, HMG20B, ADAM9, AC093702.1, TBC1D23, MIR4440, ENSG00000274884, ATXN10, ZSWIM6, TNFAIP3, SPMIP2,
TTLL1, TTC21B, KATNB1, ENSG00000214826, APC2, PICART1, ZSCAN32, HDGFL2, ZNF426-DT, USP48, PKP4-AS1, DDI2, AK3, MRFAP1, AC016405.2, CHST14, GSK3B, LINC-PINT, ENSG00000237301, CYB5B, IFT27, AL160291.1, SLK, ENSG00000181222, ENSG00000256500,
H2BC10, ENSG00000259799, GMCL1, CDK11B, RPL37A, DENND5B, LINC01399, ZNF592, LMTK2, BRD3OS, ENSG00000249572, TPM2, ENSG00000276609, MARCHF6, AL353801.3, RASD2, CD27, ENSG00000261471, SIRPA, FBXL2, MGST3, ENSG00000275468, ZSCAN9, LOC105370532, RBIS,
PAK4, KHDRBS1, UBXN11, RNU7-125P, ENSG00000258072, AC011498.1, GBA1LP, TDO2, ZC2HC1C, AC092068.2, WAC, FBXL8, SOX18, DERL1, ENSG00000256206, UQCR11, MAP2, POP5, WDPCP, MGRN1, ILF3-DT, PRKCSH, CCDC57, RPL23AP79, ZNF155,
F11, MASCRNA, RNVU1-27, RPP21, ENSG00000252409, PDGFA, ELAC1, AKR7A2, MAZ, FERMT3, HOXA10-HOXA9, LITATS1, RTN3, CCNE2, KLLN, PDCL, CFAP69P1, ENSG00000233509, ISY1, LTBP2, ENSG00000229766, ATRN, SMAD3-AS1, TIGIT, OLFM1,
ENSG00000271538, FASTKD1, RPL23AP5, LINC01273, BRD10, MARCHF3, GRHPR, RNU6-1149P, KLHL25, JMJD7, SOAT1, NT5DC4, KPNA2, ZNF25, TAF8, PDHB, CAMK2D, BRI3, SUGT1P1, TMED9, GPSM2, KLHDC7A, SPG11, NT5DC2, AGL,
VASP, ZDHHC2, RASSF4, RN7SKP9, FAF2, CHMP4B, BCL2, ZFP64, TM4SF1, AC110285.6, IKBKB-DT, NUP205, RNF114, C19orf47, ETV4, RAB40B, MRPL19, TOP1, LPP, ENSG00000226580, AC013724.1, THOC6, NOTCH1, GNL2, LOC100419293,
IVL, SNORD12B, REEP3, ENSG00000225981, SFT2D1, XPNPEP1, WDR12, ENSG00000260285, TEX22, ARHGAP29-AS1, IL1R1, MYO5A, TSSK4, NCBP2AS2, GSE1-AS1, ERP29, ACRBP, SASS6, MFSD11, ENSG00000277511, ENSG00000270604, LSM11, FAM78A, COX10, TM4SF19-AS1,
DUSP3, UBE2J2, P3H4, C2orf72, GPR157, ASAH2B, SH3GLB1, COPB1, SRGAP1, PLEK2, MIR3188, RHOC, DAD1, SLC25A45, MYEF2, MEGF11, DRC9, CNNM4, ENSG00000271855, PLD2, ACOT9, ENSG00000283151, TLE6, ENSG00000279879, RNF121,
CARS1, ZNF143-AS1, SDHB, NT5DC1, GABPA, RIMOC1, C10orf95-AS1, PLEKHH2, CAPN8, ASB7, Z93930.3, TRMT2B, ENSG00000251131, AKAP8L, PCM1, CHMP5, UACA, HCG20, AL352984.1, RRN3P1, KLHL11, GEMIN6, TERF2, LINC02981, KLK10,
TRAJ12, DGKI, TM2D2, NCOA6, DAW1, HTR5A, LAMA2, MARCHF10, KBTBD11-OT1, ENSG00000215878, BMPR1B, EMC1, YAP1, NPEPPS, ENSG00000258474, FLJ38576, DTYMK, AC111149.2, ENSG00000267334, UBE2V1P4, ZBTB25, GTF2E2, ALB, TEKT1, ZNF281,
BTBD10, HDAC1, PLP2, MDH1B, KRT10-AS1, ENSG00000231471, MBD3L1, ELN-AS1, CMTR2, PTPN23, CNIH3, AP3B2, AC004771.3, AC006449.6, AC074044.1, DDX60L, BASP1, TEX261, ENSG00000253618, LAMTOR5-AS1, BBX, ITFG2, KIF3A, RNF217, ZFAND1,
ENSG00000215464, ENSG00000267699, GNG12, LY86, AGK-DT, PLEKHM2, TMBIM1, EPB41, AP1M2, FAM13A, DNM1, DCTN6-DT, ZNF618, ENSG00000274760, LOC124904695, EHBP1, ENSG00000253133, CACNA2D1, ATG4B, ENSG00000233664, PHLPP1, MICU3, ALG8, TRIM62, GPR137,
FGFR4, NAAA, AC125494.1, STEAP2-AS1, SERINC5, SEMA3B, NCKAP5-AS2, NKX2-5, CTNNBIP1, PHACTR4, AC016831.1, SBNO2, RNF181, ATP2C1, TYW1B, RNU7-1, AC125611.3, CPE, CITED2, ALG1L9P, RPP14, ZNF395, PPFIA3, FADS2, SACK1H,
UTRN, TUBB2A, ENSG00000257341, USP16, CLYBL, GAB3, BPGM, KDM3B, ALKBH3-AS1, TTC23L, RSRC1, AC130343.2, ENSG00000275674, SDF2, BCDIN3D-AS1, AC093484.4, AC073046.1, E2F5, MIR4292, POLR2J4, ARHGEF4, AC116021.1, SELENOT, RPAP1, SHOX2,
AKIRIN1, SCYL1, DNTTIP2, AC015726.2, NFIC, SNORA4, FBXW5, UNC13D, MIR194-2HG, B4GALT1, APEH, WEE1, CHEK2, NDUFA12, AGRN, MIR106B, PROCR, FSTL4, CHMP3, OTUD7B, CASP14, RPS6KA3, CP, ADARB1, AC005703.2,
GLRX3, ERICH6-AS1, ICE2, PRRC1, BX284668.6, MMUT, EEPD1, COQ9, PXN-AS1, YY1AP1, TRIB1, RELCH, SSR4, CYB5R4, LPCAT4, MIR591, AC009126.1, R3HDM4, HACE1, ENSG00000234062, CLUH, IMPDH2, SMG8, INTS3, TUSC3,
KCNK1, NEAT1, ZNF362, UGDH-AS1, HNRNPM, AL139286.2, LAMB1, NBPF1, CLEC4OP, TGFBR1, GPR155, ZNF277, NDUFA8, LOC101928053, TNS1, ENSG00000257839, CTU2, GYPE, RPIA, STARD3, FREY1, G6PD, ENSG00000248121, CIP2A, LOC101927793,
GBA2, H2BC20P, CD27-AS1, EMC1-AS1, SUCLG2-DT, MUC1, STXBP2, NUDT17, TTYH3, KLRG1, FKTN-AS1, ENSG00000237643, AL592166.1, AC079313.2, RBMX2, SEC14L5, PON3, ENSG00000248571, ESAM, URB2, GLRX5, PDPR2P, ENSG00000223398, SYMPK, CLCN5,
AC019257.2, AC137834.2, TCEAL9, WNT2B, ZP3, SLC12A9-AS1, LRRC75A, EIF4A1, SARNP, AC092279.1, ENSG00000233858, ZNF614, CABIN1, EVC2, TRIP13, FLT3LG, ENSG00000230658, AFG3L1P, COX6A1, LRP3, ENSG00000229020, PCSK5, UTP15, GNB1L, ELL,
DEPP1, ACSL1, AC093916.1, ZSCAN16-AS1, PCDHAC2, AFG2A, ENSG00000275981, BX072579.1, SNAPC3, DNAJC3, ENSG00000239280, ENSG00000229539, SEMA7A, METTL6, LL0XNC01-250H12.3, IKBIP, EIF2S2, FAM187A, KIF27, UTP20, ENSG00000231942, PRPF40A, IL2RG, MYO9B, LINC00479,
DRC10, ELP6, CFLAR-AS1, ENSG00000244560, AL020996.1, TRAPPC8, LIM2, ENSG00000283208, MT-TK, ENSG00000181097, SPON2, MAN1B1-DT, USP32, AC133552.5, IL23R, BRICD5, SNORA50C, GPAT4, XPO1, HEMK1, RMP64, SLC38A2, WNT10A, MTMR2, PTBP2,
LOC105379109, NARF, RBM48, PHTF1, CCT6B, BNIP3P23, CCDC85C, ENSG00000273297, ENSG00000270876, ADAMTS10, SOX5, CUL4B, HEXA-AS1, DUS3L, VSIG10L, MIR7161, ESS2, RPH3AL, SLC25A43, RASD1, ASPHD2, AC005256.1, NUP107, VIRMA, RAD18,
DYNLT3, ENSG00000280194, DYNC2LI1, ARHGEF26, EEF1AKMT2, BBS1, KCND1, ENSG00000270708, SARAF, ENSG00000269921, RPL29, HIP1R, EPN2, AC105935.1, C11orf58, AC233992.3, COMMD9, YIPF5, MRPL47, PRM2, UAP1, ACTL6A, FRAS1, PSMB3, UTP25,
SPA17, RNU6-120P, FZD2, C4BPB, DCP1A, MADCAM1, CCNJL, RTL8B, EIF1, CFAP58, ITGA2B, SNORD54, LINC02735, FHIT, LINC01168, AC007029.1, ZNF282, RPLP1, TFPI, PARK7, MYEOV, C19orf73, CRY1, CASD1, ZNF189,
C20orf204, SLC60A2, RPP40, TMEM39B, ZFAS1, GPRASP3, AC009093.6, ENSG00000233797, APOH, ZFYVE16, TMX1, DERA, ALKBH1, TTPAL, PPIC, STUB1-DT, ZRSR2, ENSG00000277502, XRCC3, NUP54, JPX, BAP1, BORA, HELZ2, SLC9A8,
ENSG00000279821, PGPEP1, HACL2, KIRREL3, BRD4, A1BG-AS1, NDUFB8, TEX54, ENSG00000270344, LSM6, AF230666.1, SYT9-AS1, RNU6-675P, SNTA1, LOC124902100, POFUT3, KDM1B, ENSG00000255299, COX17, BOLA1, GCFC2, TGILR, TRIM32, KMT5B, ADAT2,
NAT10, POLR3H, GOLT1A, BAG1, SLC25A11, ENSG00000196295, SNX1, PRKCI, TRIM36, MLLT10, IL6R, ALDH4A1, ENSG00000230710, PI4KA, PHGDH, ENSG00000267340, SCN8A, ENSG00000283430, ZNF527, RAB10, CKAP2L, MAPK1, ENSG00000228144, EN2-DT, SMPD4BP,
KMT2C, C1D, RBM23, PDLIM5, SAMMSON, TBC1D22B, EIF3K, CD40, PCBP2, MRPL11, ZNF837, MYADM, RPP25L, XPO5, CORO7, LBP, C9orf163, ENSG00000262587, NSG1, ENSG00000203709, CPAP, FILIP1L, ENSG00000265257, ZNF445, EID1,
LINC01169, PPIH, PKIB, PRKCD, IGLV4-69, CSE1L, ZNF24, NOCT, INCENP, PGF, ENSG00000255326, IDH3B, TEP1, ENSG00000279048, MAN2B1, DDX18, RBM15, ENSG00000234509, PEF1, DOCK1, FOXN3-AS1, ATP6V1C1, LARGE2, DENND4A, ZNF280A,
NUDT16, ENSG00000267422, OSBPL3, SP2, AL451085.1, AC009570.1, CFAP70, DAPK2, ZXDB, CNOT1, LANCL2, TSNAX-DT, NYAP1, PLCB3, AC004839.2, MAT2A, SPTY2D1, FBXW11, INTS8, AC108463.2, PAPLN, ENSG00000217527, BRIP1, SRSF11, PCYOX1,
MACROH2A1, CAP2, PICALM, TADA2A, IMMT, LCN2, MIR6775, SPIRE1, PSPH, NUP85, KDM7A, CASP8AP2, LINC01629, CENPS, KATNAL1, ENSG00000214439, LOC124906144, C9, TTL, ARHGAP42, KIAA2012, HFM1, DNAJB9, LRRC75B, CDK20,
AC011481.1, ATG4C, VPS54, NT5C3A, AC068580.1, PSMD7-DT, SCML2, PDLIM2, PACS1, FBXO9, INO80B, TAPBPL, SLC22A23, TRDJ3, RBM3, GLDC, ENSG00000224086, LINC01779, SNORD4B, KRT7, HPDL, UBE2Z, LRRK1, ARFGEF1, CHCT1,
ZNF274, LTBP4, RPL31P38, SAP30, PPP5D1P, AL592295.4, EBI3, EIF3J-DT, ENSG00000217041, JAG1, ZNF562, EIF4ENIF1, MIA2-AS1, SAMD10, AC062015.1, RNVU1-15, ENSG00000237436, RASSF5, AC005912.2, MAP3K7CL, USB1, ENSG00000279576, EIF2S3, ENSG00000267147, GLA,
LYPLA2, FECH, MBD1, GNGT2, FOXN3, SNX18, B9D2, RPN2, LOC124900372, CCDC166, SMPDL3A, KCTD12, C6orf62, KIF21B, AC100778.3, ENSG00000241990, AC022182.1, PHYH, ENSG00000272146, LOC105379699, DCDC1, CYGB, CCZ1B, MEAK7, CCAR1,
DPH6-DT, ELF2, KCNC4, ITPRID2, HARS1, CFAP99, CNGA4, BRMS1, CNPPD1, LOC124900407, RPUSD2, PUS7, LIX1, C19orf44, CCDC150, STARD4, SLC9D1, EXOC8, UBQLN4, SNAP23, ARL8B, ENSG00000254483, LOC124903629, ANKAR, NPRL2,
AC079384.1, RIT1, LOC124901582, GID8, AP3B1, MTNAP1, AKR1C1, TMEM98, AP000553.2, PGM2, TPX2, BBS7-DT, GLIDR, SUPV3L1, ENOSF1, ENSG00000234076, AC104129.1, SHKBP1, PDXDC1, EBLN3P, CKLF, ENSG00000213904, LTC4S, EML3, RPL26L1-AS1,
SNRPN, USF1, AL121970.1, HNF4A-AS1, AP2A2, FLNB, EPCAM, THAP12, LRP4-AS1, CRYBB2P1, MIR4674, CBFA2T3, LARGE1, AC242426.3, PMS2CL, DAPK3, COL4A4, AL162741.1, SCLT1, SRC, ZNF487, AP2S1, TRPC1, RIF1, MIR4449,
LZIC, MSH2, TNS2-AS1, C10orf88, LINC01844, MIR6729, ENSG00000256966, SNHG3, PAPPA, STAU2-AS1, ENSG00000246560, PPM1N, RNASEK, ATG9A, NTRK1, GLI1, MTUS1, USP28, PIK3R1, SEC63, ENSG00000246250, AL161772.1, CDC42SE2, HUS1, NAA10,
CCDC142, PKM, ATG14, MYL6, STRN3, ZNF133, NBPF12, AHCYL1, RFX7, ENSG00000243766, UGDH, RHOBTB2-AS1, RUBCN, FCHO2, FABP5, PRRT2, NQO2, TIMM13, NOL12, GSK3A, ZFP1, MEMO1, CCT6A, CTDNEP1, C5AR1,
MIR5087, TOMM20, COQ8A, ANPEP, TSN, ENSG00000276528, TMEM177, AC103925.1, ENSG00000272762, CWC15, EARS2, AC022098.4, TMEM45A, STK35, ANKH, LINC02410, TDH-AS1, ENSG00000228548, FLYWCH1, CD24, TFPT, NUDT9, ZGPAT, CHD2, STAG3,
GGACT, MCAT, ENSG00000224220, SLC36A4, ASAP2, PPIEL, AC244034.2, ENSG00000279601, PDCD2, USP27X-DT, ENSG00000226499, AL645608.1, MDC1, MSRB3, ATAD2, KLF3, RNU6-117P, PTGFRN, PER3, LPGAT1, TMEM185A, MTARC2, MAD1L1, PLLP, ARHGEF1,
AKR1D1, AC011374.1, EXOSC9, SDHAF3, CD99P1, VWA1, HAUS1, COTL1, CSGALNACT1, MT-RNR1, SBNO1, AC025283.2, MIR152, TSR2, ENSG00000253390, ZXDA, GNL1, LCMT1-AS1, MED25, EWSR1, PTAFR, GADD45GIP1, LINC02846, LARP6, FAM161A,
ENSG00000223935, YPEL5, UBE2V1, PIP5K1A, ARID5B, MIR22HG, PPRC1, GALNT18, ZNF549, RNF13, SAP25, DNAJB2, PPP1R37, AC145207.2, PEX11A, ITGA11, H3-3B, SLCO4C1, PFDN5, PRR7, DEMA1, RPS21, AC010761.5, CTR9, ZSCAN16,
HINT2, TAF4B, ENSG00000214289, HDAC11, TEX38, SMIM13, FHOD1, IFTAP, C1QL1, ZNF219, SIVA1, MIR6821, ANKRD44, LRRC74B, CRBN, EDRF1-DT, CC2D2A, ENSG00000240875, NPHP3-AS1, PLEKHF2, AC022364.1, AL355075.4, COX7C, ATXN1L, MAIP1,
DHRS1, ATP1B1, MMP17, TMEM237, EIF4E, ST3GAL3, XRCC5, ENSG00000279539, NCKAP1, LINC02643, ENSG00000229947, DNAJC12, ASCC1, RNVU1-22, ENSG00000272772, CPPED1, APC, ORC5, ENSG00000230555, APOBEC3H, TMEM107, LDB1, GCH1, PPP1R3D, SLC25A5-AS1,
AC008735.2, ENSG00000246263, MIR3913-1, SLC22A3, WDR93, ENSG00000283635, EED, RASGRP1, ENSG00000259053, GPRIN1, PPP1R13L, ANKRD42-DT, CXXC4-AS1, SLC51A, AANAT, DUSP12, CD74, COPS8, MRPL57, AIMP1, ENSG00000230385, AC148477.4, HIGD2A, RAC3, ENSG00000217416,
ABCB10, AL157400.5, SLC1A5, CACNA1A, CLDND1, OSBPL5, ATPAF2, ADNP2, C8orf58, CARMIL1, CHMP6, ZNF285, SYT8, ZNF691-DT, MCM8-AS1, RB1, PNPLA8, KRABD3, ZNF335, AC010333.3, SLC48A1, RNU6-394P, CYP1B1, VPS8, HSPE1,
RAPGEF2, TCF24, BET1, PUS7L, ENSG00000236153, FAM86KP, SEC14L1, TRAJ49, ENSG00000176933, Z93930.2, OXR1, REXO2, UHRF2, FALEC, LENG9, SPPL3, AL161431.1, TRAJ7, ZBTB41, TULP4, TTC31, LINC02465, AC007731.3, AL121944.1, DPY19L2,
CTXN1, TNS4, OTULIN, NEK11, ENSG00000268230, DRC4, AC016876.3, AC127024.2, RIN1, CDYL2, SERP1, CCDC71L, DDX5, CASKIN1, UTY, ENSG00000227775, OSTM1, TALDO1, WBP2, TEN1, RNA5S12, TIAM2, ARFGAP3, AC013565.3, CCDC90B,
HDHD2, IGF2BP3, PTPN20, CEP20, ENSG00000280671, NFYB, AC091965.1, PIAS3, PNPLA2, ZHX3, POU6F1, RALB, GCDH, PAFAH1B3, DNAH14, SBNO1-AS1, GRB10, LUC7L2, ENSG00000227925, MIR5188, RSRC2, MEA1, MAN2C1, MIR3918, ICAM3,
POT1, UBTD2, APOBEC3G, MAK, FBXO34-AS1, BICRA-AS2, PITPNM2, TAF15, BOD1L1, ZNF57, ZNF165, PCGF5, PLVAP, MIR4441, ENSG00000283189, DRC1, RAF1, PCSK4, ADGRL1, BIN3, PIGM, AC018521.2, ZNF646, EOLA1-DT, KCNH3,
CEBPZ, NOXA1, NEO1, LINC02352, CEP78, HELZ, TOMM6, KCNK5, TPM3P9, GMEB2, EPS8L1, CASC2, ENSG00000261002, WAPL, WNK4, AL049780.2, PARAIL, BEND3, LOC105372480, KCTD10, SRRM1, HPS1, CHAC2, LIG4, STRBP,
ENSG00000223797, MED31, SEPTIN10, F3, MAP4K3, CHD5, ENSG00000111850, CCDC83, ENSG00000278144, PITX1, MITD1, IL17RD, ODF1, NECTIN1, TCF4, WWC2, NAE1, ENSG00000197099, NUP188, TATDN2, CFL1P1, ENSG00000276991, PLXND1, RTL8A, LRRK2,
KCNV2, ENSG00000230124, ZBTB20-AS4, FRMD6, SLX4IP, MGAT4B, GJB3, CCDC74A, MSX1, BDKRB2, ENSG00000272562, DHRS3, RN7SK, TAF1A, GBA1, EVPL, GREB1L-DT, SSH1, TAF5L, PLXNB2, SUCLG1, TOMM34, LINC03052, RIPOR3, SSBP2,
AL161668.1, CEP83-DT, ENSG00000254170, LRP5L, GRTP1, ENSG00000273259, PDAP1, NME4, TECPR1, POLR3G, PGS1, DNAJC25, AP001107.5, CAB39L, LOC100996660, MAP2K1, LOC105378305, HSPB2-C11orf52, RNA5SP168, SH3BP1, LINC01806, MLF1, BORCS7, ENSG00000269032, HERC2P2,
PPP1R42, H2AC10P, LOC124900414, GCAT, TMED1, DPYSL4, CCT6P3, AC064836.3, H2AC12, MTCL1, UBXN4, COX7A2L, ABAT, NARS1, ENSG00000254678, GDPD5, NIPA2, ZNF449, FGD5-AS1, IRF2BP2, MBOAT7, UGT1A7, AC034102.3, DR1, PTDSS2,
SCAI, IGFBP2, AC137590.2, FZD3, UPK2, TSSC4, LGALS1, MRI1, CMTR1, MCOLN1, MED27, GRPEL1, IVD, GLCE, PSMG1, ANKDD1A, LOC730098, LINC00484, RFC2, FOXK1, AC026770.1, RAB11FIP5, ENSG00000276100, ZNF860, SLC7A8,
RSRP1, AC079949.1, PGAP2, ENSG00000279255, BATF3, INPP5J, DOCK5, PCDHA12, KNL1, HKDC1, ENSG00000260156, ELOVL5, SRBD1, SEPTIN7P1, BCL2L2, TEDC2-AS1, ZNF652, DENND3, REEP6, UBE2D4, LOC102724159, EPN2-AS1, HSP90B1, HSPA5, ENSG00000217801,
RASSF8-AS1, ZNF221, ENSG00000283602, ENSG00000250362, ZNF16, RXFP1, CIAO1, BRI3BP, AC068993.2, ENSG00000230084, PON1, MAGIX, TRAM2-AS1, NADK2, SDAD1, MARK4, AC118755.1, CAPN14, HSD17B1-AS1, ENSG00000257894, BLOC1S1, PPP1R35-AS1, GNG5, GPRC5A, VWDE,
ADAM22, SCPEP1, LOC124900375, MIR4500HG, RNMT, H2AC11, CNIH2, TSPAN31, AL353651.1, SRF, CNOT8, TLK1, FBXO27, MIA3, PKMYT1, LMNB1, MAPKBP1, ENTR1, SLC24A1, WRN, TRAFD1, ZCCHC4, TBC1D17, STC1, CCP110,
NACA4P, DOCK6, MCTS2, MIGA2, BAIAP2L2, GTF2H2C, MAF1, FBXO21, LINC02889, TYMS, AXDND1, NPC2, ARID3B, ENSG00000267140, ZNF839, AC136475.7, RN7SKP281, ENSG00000227198, DENND1C, RNF32-DT, ENSG00000282527, CYSTM1, TBCB, DZIP3, ENKD1,
AC026803.2, KDELR1, RGS10, SHB, SSU72, IKZF3, TIMM8A, KIF18B, SFI1, MSRB1, THAP9-AS1, SNHG12, SEZ6L2, TMEM143, CSPP1, BMF, CHCHD10, ENSG00000130703, BMPR1A, SEPTIN7, GTF2IP4, FURIN, DNAH2, Z95114.4, SH2B2,
RBM12B, SLC25A17, MIR4749, MRPL43, MPDZ, PERM1, HOXC4, SYS1, MTG2, TMEM117, EPHA5-AS1, MICOS10-DT, ENSG00000239332, MRPL34, TIGD1, CYTH2, TSPAN19, TRIM37, TRPM2, PLK4, TSNAX, FRYL, ENSG00000224579, ENSG00000243038, PCNA,
AC068985.1, PLEC, IRF2-DT, AL158835.2, DMPK, NUP37, KIF16B, ZNF559, RPS6KA4, MYH10, YTHDC2, HELQ, STX2, PDF, TET2, TNFSF13, C11orf21, DCLRE1A, GTF2A1-AS1, PALM, AC015813.1, H1-3, MRFAP1L1, HSPBP1, MIMS2,
FOXF2, AC016700.3, DARS1, ENSG00000255513, LINC01152, AL157813.1, NEMP2, SHFL, VWA8-AS1, FAM86DP, CDK5R2, SCAF8, SYNC, PLA2G4A, AP003119.3, HIF1AN, AC011445.2, HMGN1P33, SENP7, LINC00896, ERVE-5, ENSG00000279126, MIR4439, XRCC6, LIN7B,
KRT10, HIGD2B, LINC02898, EIF3L, IQSEC1, ENSG00000258077, RHBDF1, TRMT44, HEBP1, LOC105371430, LINC00910, ENSG00000272277, ANKRD19P, RCOR2, ENSG00000277465, ASNS, SEPTIN5, IDNK, HOOK3, HASPIN, IL2RB, LINC01914, SMPD1, ENTPD3-AS1, PAAF1,
GCSH, ANXA2R, TTC14, CLIC5, TSEN54, PPARD, SUPT4H1, AC243829.1, HSPE1P26, VPS35, AL050343.2, DNAJC21, KREMEN2, SMYD4, ENSG00000181135, SNHG25, TMEM63A, HEXA, CRTAP, NR0B1, LOC124905119, ENSG00000223635, ENSG00000228293, FYCO1, ENSG00000241641,
PRICKLE3, TMSB4X, POC5, ENSG00000273179, METTL14-DT, IGFBP1, SDHAP3, ENSG00000227141, CHD4, HNRNPLL, LINC02210, UNC5A, RN7SL15P, ENSG00000231566, USP46, BCCIP, BBS5, RERGL, MIR30A, LSM7, HSF2BP, ALAS1, MAPK7, APRG1, FHAD1,
SNORD14A, TARBP1, PTGES, BLOC1S6, KDM4B, AL807752.3, KCNC4-DT, HENMT1, CXXC4, CIAO2B, ENSG00000248740, GTPBP3, LY9, CLIC3, CCDC171, CDIN1, MFSD2B, RPL21P128, GATB, SUGT1, ENSG00000225138, DLL4, ZNF2, CCDC7, PGD,
TRIM59-IFT80, SP4, RNF31, FGFR3, CUL2, DZANK1, ENSG00000250938, AC006482.1, LINC02709, GLT8D1, IFI35, CCDC138, PADI2, SCARNA13, ARHGAP25, NGEF, VCF1, UBE3C, SCN1B, SDHA, PURG, AP003096.1, STARD5, GBP4, PLCXD1,
PRR4, RFX3, JOSD2, ABR, SNAPC1, PIP4K2C, PRMT1, TARS2, NOP56, MORN1, RAD21, ENSG00000218672, NOA1, ENSG00000261348, AL122017.1, B3GALT4, PDCD4, PSMD3, SCAND3, RELA, MT2A, WDR17, FAM162A, OARD1, IFT52,
AP3S2, TMEM64, PTPN6, AFMID, ENSG00000120709, PJA2, UBE2S, GTPBP8, CD9, RB1CC1, METTL4, RBM10, AC112219.2, KIAA1549, ENSG00000258159, AC008429.3, ENSG00000258655, GNA15, RAB14, ENSG00000250299, PSMA7, PPP1R15A, S100A3, HOXA13, AC106028.2,
CSHL1, AP003119.1, ENSG00000259003, CCDC88C-DT, ALG10, ZBTB44-DT, AC008572.1, PTHLH, WSCD1, ZNF143, ENSG00000226803, RERG, PSMC2, WDR81, TSPYL2, LMBR1, TFIP11-DT, SNORD59A, LOC124905134, DOCK9, SLC2A5, PGAP3, ENDOV, ENSG00000220204, SF3A1,
GAS2L3, ZNF202, AUTS2, CTSC, PRG4, DGKD, ZNF747-DT, CLIP4, MANBAL, HACD3, RRM2, HYKK, LZTFL1, SNORD25, RTCA, RPL36A-HNRNPH2, TNFAIP2, RMDN1, SIMC1, FANCE, LRWD1, STAT6, COL19A1, SLC30A6, TOX-DT,
ANKRD39, THEMIS2, DEGS2, UBXN2A, AC012313.7, LOC124904642, ZNF572, ZSWIM9, MIPEPP3, AP2B1, SELENOO, DCAF15, MPDU1-AS1, TLE5, LIF, RAP1A, SGSM3, TOMM5, SPNS2, XRN2, ZCRB1, SYNPO2L, RN7SL30P, ZSCAN21, ENSG00000225264,
AFF4-DT, SPRY2, ABCC2, ENSG00000152926, SH2D5, MAX, ENSG00000228917, MIR7845, ENSG00000238063, ENSG00000255400, GUK1, CDC5L, ENSG00000253779, TNS2, IPO4, C14orf119, TRIB3, LINC02268, SLC39A12-AS1, TMEM131L, IFI44L, ZKSCAN1, RPS29, ENSG00000272078, ENSG00000254887,
SLC25A13, PFKFB2, ADCY6-DT, ESYT2, DBN1, ATXN7L3, ENSG00000271335, COL4A2-AS2, ANLN, HJV, XRN1, STT3B, NFATC3, DDX21, HRAS, HNRNPC, MYO19, ARMC5, GTF2A2, FER, MAST3, AC022558.3, AC015878.2, ANAPC13, YEATS2,
GGCX, TENT5C-DT, YAE1, TCF7L1, JAK1, RASA1, PTP4A2, GFI1B, THSD1, SH3BP5, MRPL48, AF213884.3, ENSG00000215110, NAB1, DET1, TRAF6, ENSG00000235333, ARHGAP18, SCAF11, FBXL7, PLEKHG5, PCIF1, ITGB1, KYNU, GFPT2,
ELOC, DUSP8, WDR36, ZNF607, UBP1, STMN3, RASSF10, ZNF680, CCDC34, DPP6, ACOT7, NOC2L, KRABD2, ENSG00000269038, MAP3K11, PIM1, LPCAT2, C8orf33, RIC8B, PKD2, AC008734.2, FAM168B, EFCAB12, PPIL2, ING1,
PRR11, EMP3, GOSR2, BIN1, DHRS9, ZEB1, AP001267.4, ZFPL1, RRM2B, DHRS13, KMT2E, COX10-DT, WDR48, AC005332.1, ASL, ENSG00000260657, ENSG00000267990, AC090826.2, HDDC2, LSG1, ANAPC10, DDB1, HERPUD1, SPDL1, MCTP1,
CBX3P2, SNHG19, PIP4K2B, ARID1B, ZMYND11, NDUFS7, AKT3, ZNF552, CTSA, SLC25A30, CAMK1D, ARL4A, CDK6-AS1, SGF29, ENSG00000236617, CEP63, TDRP, NFE2L3, AC084871.1, ATOX1, ZFP14, TMEM138, APOOL, ENSG00000260173, TSNARE1,
DECR2, ENSG00000251003, CAPZA1, ATP6V1F, LOC124902108, SNAI1, AC016738.1, IFT140, STAC, MIR210, MAN2A1, ABI2, ACOT13, ENSG00000275646, AC103740.2, DHRS4L1, AL355472.2, TMEM223, ARNT, BAG5, VASN, SNORA40, PCBP4, SAXO5, HEATR1,
RPS23, KCNJ11, LIN28B, EIF5A, TMEM141, ENSG00000268744, ZHX1-C8orf76, ENSG00000261029, AC012065.1, AC091133.3, MED18, TNKS2-DT, SNORD55, LRRC37A5P, NUP153, PHF24, SYNJ1, REPS1, ZC2HC1A, PLCD3, LIMCH1, AL391095.3, ENSG00000268790, MT1F, IQUB,
C1orf226, DYNLT2, EDEM2, MAP3K15, RANGAP1, NEK10, LOC100271832, SNRNP200, COPZ1, PLIN2, ENSG00000273432, CACNG4, ZNF584, MIR4456, CWC25, PLEKHA4, STAG3L1, ENSG00000184414, AP006219.1, PRICKLE1, AL353708.1, MIR3199-2, GSKIP, TRAF2, SLC29A3,
WDR97, CNKSR2, NSFL1C, CNPY3, RNU6-1262P, XYLT1, OFD1, SNORA57, DCAKD, MTCH2, ADAMTSL5, EBAG9, UBE2D3, FOS, POMK, TTK, D2HGDH, PTBP1, CTSD, SLFN5, VPS52, AL391988.1, ARMC10, ABHD8, P2RY2,
CHST15, TRAPPC6B, CCDC32, ATAD3B, ENSG00000281162, ENSG00000255790, PFKM, SLC16A6, TTC21A, KLC4, ZNF770, RBAK, TMCC1, MYL5, TRIP6, ZNF419, HDGF, UFM1, DNAJC27, SSC4D, FAS, ATP2A1-AS1, ZNF699, NRBP2, HNRNPU,
LOC124903567, XRCC2, TKFC, ZNF12, TM2D1, TVP23B, TRIM25, INKA1, SHC4, CNOT11, AL512598.1, ENSG00000260729, WDR3, PBX1, PPEF1, GNB2, MTFR1, ENSG00000254929, BRD2, CSRP1, ANKMY1, CDK17, EXOC6B, ENSG00000230091, AL691482.3,
PHLDA3, UBE2L6, SLC44A3, AC021491.1, PAXBP1, FGR, FARSB, COX19, TRIM47, BTBD1, KDM4D, TOPORS, RNU6-564P, NFKBIZ, ICE1, S100A1, HINT1, SLX4, SSX2IP, CYSRT1, ARAF, CPT1A, ENSG00000279673, EZH2, SP100,
FNDC3B, ATP5MF, C21orf58, CHST10, LINC02361, LOC158434, CD22, RBMS3-AS3, ARHGAP5, PINX1, WASHC2FP, PEX10, TICRR, DBNL, VGLL3, IRF5, KPNB1, ATXN2-AS, TMEM222, NHP2, FRMD6-AS1, GLMN, KLHL12, RAD51, SDSL,
AP000769.2, NXF1, LOC124904631, GIPR, DLAT, FBXL19-AS1, CPLX2, TINCR, DGCR5-1, MSANTD1, GGA3, NUDT1, DOCK7-DT, HEIH, ARPC1B, MST1, STK38L, KCTD14, AC117394.2, NUDT18, RPTOR, PSMD8, AC087749.2, PYROXD2, GON7,
SLC19A1, CCN1, DHX8, EYA3, EMP2, KDSR-DT, PDE4A, SIRT2, TMEM192, FAM228B, LOC124900217, ARHGEF11, BNC2-AS1, RNPS1, GRAMD2B, GNPNAT1, PPP4R1, RAB1B, RASSF3, AUH, UQCC2, USP42, ENSG00000234678, EIF2AK2, ENSG00000279602,
MCIDAS, CLDN10, SLC60A2-DT, PROSER2, C19orf53, SLC52A2, ZNF696, AKT1S1, CNEP1R1, ENSG00000270084, H3C12, PNPLA7, BBS7, DNAJB6, PPP3R1, H2AZ2, LSP1, ABTB3, MLLT1, LANCL1, B9D1, ENSG00000269145, FHL1P1, KDM6B, VTA1,
AMACR, HEATR6, HSD17B10, LINC02174, AGGF1, ZNF641, AL590822.1, MAFG, GPRIN3, ENPP3, DDX23, ERGIC3, ZNF561, ENSG00000171714, IP6K1, UCKL1, MYL11, WNT9A, LRP5, EXOG, MALAT1, DECR1, CTDSPL2, PREB, TDRKH,
ICA1L, ZNF587B, SNX5, XBP1, ENSG00000236540, DRG2, YARS2, SYNJ2BP, AL360012.1, IER3, AC064801.1, PARPBP, TIPRL, SPNS1, TMEM171, CXCL1, IFITM2, DAP, COG1, TCP11L1, AC012676.3, GARIN5B, GNL3, DNAJC1, GNB1-DT,
SYNGR2, SNORA21, CEP57, PFKP, TTF2, TRMT1L, USP11, B4GALT4, ASB13, AC245052.1, ENSG00000223847, GKAP1, TJP1, ENSG00000253428, TM4SF19, LOC101929609, ARF4, PCNX1, FGF18, LTV1, PLEKHA6, ABHD17A, CSTB, TMCC1-DT, CERCAM,
ULK3, ENSG00000272657, AP000936.1, PKD1, TMEM263, B3GNT2, AP000692.2, BIK, MIR3180-5, LRP6, LINC02749, OXLD1, RN7SL688P, AC083880.1, ARMC2, CDKN3, CXCR3, ENSG00000267059, TRIM39, CCNE1, PSMD12, IFT80, ENSG00000184220, HIST2H2BB, CFAP53,
TMEM79, CFAP96, AC018521.3, CLTC, PIK3R2, STX17, PPT2, METTL26, ZNF564, ELOVL1, MLXIP, BGLAP, ENSG00000215483, ENSG00000260213, TBC1D12, AL354836.1, TACC2, AP003068.3, EGFR, MLKL, ENSG00000274605, PRKX, FAM131A, ENSG00000225513, RNF7,
ENSG00000283321, RNU2-63P, TRABD, EHBP1L1, ZNF749, TYRO3, EIF2S1, CIMIP2C, LRRC57, ENSG00000263934, CPNE2, BCAR1, F2RL1, CFAP119, TMEM50A, TNFRSF10A-DT, SMG9, SHTN1, AC018653.1, RNU7-113P, ENSG00000145391, URM1, ENSG00000259788, SLC4A2, REEP4,
BOLA3-DT, VMA22, JUP, AK4, PEX7, PQBP1, ATP23, ENSG00000279859, ELF3, CD69, MORN4, TGM5, RFESD, ATP6V1G2, COPS3, GPSM1, NAB2, AP002807.1, SDF2L1, SUPT20H, PPP1R11, GTF3C2-AS2, DNAJC5, ADISSP, CCT8,
GLUD2, ENSG00000254973, PLPPR2, CFAP52, ENSG00000251802, FOXP4-AS1, CD19, PPP1R12C, HNF1B, ARL8A, VAC14, IL18R1, HERPUD2, PXMP4, MCRIP1, MTM1, NTN4, TIGAR, CRACDL, AL033381.2, ENSG00000260148, FAM131C, SLC25A22, SMAD2, PRMT3,
BMI1, MTDH, ABCB9, RPL3, PHF21B, AC004908.2, CLDND2, DNAJC16, NKTR, ENSG00000204055, RAB22A, ILKAP, QRFP, KRT18, PROSER3, SQSTM1, BCL2L13, PIKFYVE, TPP1, AC005288.1, ADCY6, PRKACB, RNF34, IDH1, CPEB3

Factor: BCL3 (BCL3 transcription coactivator)
